# HOXA10 (homeobox A10)

Organism: Homo sapiens
Source: ChEA3 tissue library, ovary
Content: genes co-expressed with the factor in samples of this tissue

Co-expressed genes (300):
POU3F2, DNER, LANCL1, RELN, VSTM2B, KLHL13, NALF1, NPNT, HAVCR1, SCIN, TFAP2B, SLC16A6, BICC1, SRGN, NKX6-3, OGFRL1, DMRTA2, ACO1, POGLUT2, ATP5PBP2, GAS2L3, SP9, ADGRG6, GALNT11, IGFBP7,
FLRT3, ITGB1, HOXA9, HOXA10-HOXA9, MSX2, GALNT14, NDUFB4P8, OTUB2, MATCAP2, KIFBP, ACOT9, ADAM9, HOXA5, IKBIP, HOXA7, PURG, HSPA4L, SMTNL2, USH1C, ADAM21, EIF4A2P2, FAS, GLRB, CDKN1A, PCDH20,
ACBD5, FIBCD1, HOXA11, OPN3, SNX10, POU3F3, AK4P3, C12orf75, NQO1, CYS1, APAF1, RPL7AP28, PON2, SPNS2, PEG10, IFNWP19, PDK4, UBASH3B, HDGFP1, SLC1A1, FAM47B, FAM199X, PGAM1, BIVM, IDE,
BMP6P1, TNFRSF10B, IGLVV-58, MEMO1P4, ZNF816-ZNF321P, LAMA1, SPDL1, BARX1, FAT1, PLCXD2, RPL23AP10, PTPRJ, EML1, FXYD6-FXYD2, LL22NC03-30E12.13, MICU1, VEZT, DPY19L1, MYOF, MCU, AC010970.2, B4GAT1, NKX2-4, EREG, HSBP1,
LRATD2, BEGAIN, CRYZ, MYO1E, JPT2, P3H2, ENTPD7, DCP2, TJP2, ROCK2, LAMB1, BFSP1, CUL2, SEC23A, WWC2, SFRP1, RNF182, RP11-343C2.7, CD24, PPP2R1B, PI4K2A, COL4A1, COPS4, RP1-169K13.3, RPS15P9,
RP1-139G21.4, GINM1, RPSAP24, ALCAM, PVR, RDH10, IQCJ-SCHIP1, GGT4P, TMEM178B, NCOA4, HKDC1, MTMR6, AC097359.2, CYTL1, SACK1B, MAP2K4P1, TGFA, NF2, RIMBP3C, CRIM1, LAMC1, ISCA1P1, NPM2, SH2D5, DCPH1,
SLC2A13, EXOC5, TLX3, WDR47, SPAG1, DDIT4, KCNIP1, HEXB, PRKAA2, HMX2, AP1S2, WSCD1, GSTCD, RAB9A, FXYD2, PPIAL4C, C10orf88, MTMR9, LGALS1, RP11-402G3.3, GLRX2, SLC4A7, ANKRD34B, GPRIN2, CARMIL1,
GLRX3, COQ2, LDHA, GNG11, GULP1, SEMA4F, PLAU, RGS20, TEX30, MINPP1, TMED5, MGLL, SNX18P26, SPNS3, RAB32, RP11-77K12.1, AC008427.2, SLC16A4, GSTO1, TPM1, RP11-321E8.8, BNIP3P5, SLC39A10, APP, PITX3,
HOXA1, NT5E, SLC26A2, RHOB, PRKAG2, STC1, PDGFC, SGPP1, TMEM233, SEMA3C, RPS27L, SPP1, BDNF, ANKRD46, LDHAL6B, GDA, IGHV3-32, PLS1, GCNT2, RP11-241F15.7, CXCL5, COMMD8, ZNF702P, SLC25A15, F2R,
UBTD1, L1CAM, RP11-157D18.2, RP11-111F5.2, LACTB, MITF, TNFRSF10D, REEP3, CNTNAP1, EDIL3, IGLVIV-59, DKK1, TM2D2, LCA5, STK17A, TAF13, PRKACB, CEMIP2, GDF15, ARHGAP24, EPAS1, SDHDP6, UBA6, DENND10, PARD3,
MTCL1, SPRING1, TLCD4, ERLIN1, RP11-427E4.1, CYCSP2, DCBLD2, NOC3L, HMSD, RP11-415I12.2, PIGFP1, CCDC43, BLOC1S2, MDM2, HABP4, CDK6, GLS, TMEM50A, TUBB3, RP11-413E6.11, MPC2, BBS7, EVA1A, GABARAPL1, BNIP3P13,
BAG2, SUV39H2, GCNT2P1, ATOSB, IGKV1OR-3, DSE, CDK17, CPOX, SETD9, ELOVL7, TMTC3, MIX23P3, ID1, WASHC4, MRC2, CDK7, PFKFB3, PRDX3, VCAN, BTRC, SACS, CEP55, MSANTD3, CYB5B, STK26
